# MEIS1 20887958 ChIP-Seq HPC-7 Mouse

Organism: Mus musculus
Source: Enrichr library ChEA 2022
Set type: target genes near binding peaks of a transcription factor in ChIP experiments
Resource: https://maayanlab.cloud/chea3/

Genes (1092):
Gpr39, Pold4, Il1b, Ache, Pdgfrb, Pigs, Ciz1, Mast1, Pofut2, Xrn1, Zfand2b, Sufu, Rnf180, Prkar1a, Nktr, Rnps1, Nek6, Ptpn1, Rnf14, Rbm38, Il1rl1, Ltf, Bcas3, Cnst, Eif4e2,
Prkrip1, Plvap, Hes6, Nsmce1, Tpr, Rpl27, Atrip, Tox2, Gpbar1, Als2, Ppp3r1, Abca2, Spsb4, Atp1b1, Ube3c, Fat2, Tspan4, Nisch, Per2, Dnajb2, Atg2a, Lilrb4a, Kdm4a, P2rx5, Atp13a2,
Golt1b, Cdcp2, Ube2h, Odf4, Igf2bp2, Il1a, Sfxn2, Pkmyt1, Zgpat, Stmn3, Cyp46a1, Rpusd2, Ints7, F2rl3, Sdf2, Cenpn, Rragc, Hcst, Ubn2, Mcee, Zfp36l2, Mcm5, Ppp3ca, Dcst1, Maf,
Styk1, Otos, Klhl22, Zap70, Tmem143, Sike1, Ankhd1, Sertad3, Paip1, Samd14, Ptx4, Anxa9, Mapre1, Sumf2, Zzef1, Slc34a3, Lpo, Atp6v0a2, Gpr84, Arpc5l, Map3k5, Ngly1, Abtb1, Nfx1, Elmo1,
Tnfrsf13c, Emp3, Pomt1, Nck2, Ptgds, Def6, Psmg2, Fam107b, Hook3, Scarb1, Trpv2, Map3k11, Ipp, Sfxn1, Lhx2, Ifnar2, Cox5b, Ppp1r10, Oscar, Dtd1, Dnajc3, Lss, Cirbp, Ankrd27, Dusp6,
Map2k7, Osbp, Grap2, Prkg1, Cyp8b1, Arl3, Pop5, Cd300ld, Il12rb1, Ddi2, Tspyl1, Pitpna, Usp37, Slc9a9, Psd4, Wdr7, Zfpm1, Mrpl1, Top2b, Ltc4s, Micall2, Cd68, Cdkl3, Pgam1, Asb13,
Ubash3a, Cuta, Bscl2, Ripk1, Map2k3, Gtf2h3, Mrps14, Slamf7, Lrrc25, Prr3, Rps6ka2, Comtd1, Tob2, Rac1, Tbck, Ndufb10, Arrdc3, Tnp2, Klhl7, Rpp25, Hexim2, Ctdspl, Hadhb, Dnase1, Ubxn1,
Yif1b, Coxfa4l2, Myo5a, Mapk14, Scube1, Dctn5, Plod3, Axl, Mafb, Tmem163, Acbd6, Lpin2, Ube2f, Ppib, Thnsl1, Cux1, Ostm1, Ninj1, Taok3, Wdr91, Stx1b, Tmc4, Nrsn2, Ppard, Ephb2,
Agrp, Pkdcc, Htt, Drc8, Lix1, Map3k3, Npdc1, Zfp28, Tnfrsf13b, Mnt, Arid5a, Arhgef3, Matk, Tatdn2, Sec31a, Ssh1, Thumpd3, Nfkbie, Cd81, Commd7, Ddx28, D2hgdh, Siae, Cabyr, Slc17a7,
Cnot8, Tmem63a, Isca2, Zc3h7a, Tle3, Mzf1, Adcy6, Cd80, Kctd20, Itgb3, Skil, Mrrf, Klhl10, Nup107, Fam43a, Kif18a, Emilin2, Mgst2, Zc3h12a, Creb3, Clpb, Cct8, Klc4, Scgb3a1, Otud4,
Synrg, Calm2, Slc31a1, Slc9a1, E2f5, Mafk, Phkb, Osbpl2, Pex1, Pgs1, Dpp9, Gfra2, Fam110a, Itga5, Tor1aip2, Ing3, Ing4, Sppl3, Pak4, Kcmf1, Ift140, Cryba4, Chpf2, Arid3b, Gfod1,
Arrb1, Keap1, Tmprss9, Ripply3, Tpd52l1, Abcb8, Mefv, Cdk4, Tmem165, Abi2, Havcr2, Slc29a1, Syf2, Lix1l, Arf6, Zkscan5, Ybx2, Chst12, Cd34, Gcsh, Kctd7, Rrp9, Hps5, Palm, Tmem140,
Tnik, Trappc3, Mapre2, Hoxa7, Gcat, Hmg20a, Abi3, Sergef, Ccdc163, Ssh2, Thap6, Plod1, Tbl2, Atp2a3, Smad7, Mcm8, Ndufa11, Bpgm, Tmc7, Cnih4, Tor1a, Ccr7, Mrpl23, Wdr75, Cbr1,
Gpsm1, Astl, Capn13, Stat4, Aim2, Gpn3, Treml1, Alkbh7, Pnpla5, Canx, Med29, Cd46, Tax1bp1, Nfil3, Cops4, Cdc37, Id1, Arhgef4, Caprin1, Pf4, Slc15a3, Cage1, Tmed4, Xrra1, Kif21b,
Cdk5rap3, Fadd, Commd9, Vps52, Sh2d3c, Tle2, Enpp7, Zfp1, Fbxo46, Zbtb45, Bysl, Adamtsl4, Amdhd2, Pstpip2, Pxk, Ralb, Sash3, Bin3, Vav1, Stx1a, Zdhhc5, Usp39, Snap29, Creld2, Rpl13,
Fam174a, Rce1, Ehbp1, Nsfl1c, Gcnt2, Tubb2a, Nek7, Stk25, Pram1, Cxcr4, Hacl2, Dlgap1, Gimap4, Prepl, Slc26a11, Frs2, Xpnpep3, Cd28, Sod2, Vdac1, Bax, Dapk3, Tmem53, Tbc1d23, Jarid2,
Guf1, Usp49, Kat2b, Akirin2, Fam53b, Cebpd, Rnf135, Fgl2, Dcaf10, Cdh5, Tmem120b, Rbm25, Chfr, Sepsecs, Ier5, Zc3h6, Igfbp4, Lpar5, Sec23ip, Cct7, Slc25a41, Dtx2, Angel2, Grb2, Lta4h,
Padi4, Ube2d3, Yif1a, Cmtm8, Ankrd61, Tm2d2, Ube2a, Slc25a24, Ino80c, Cd151, Rgs1, Il1r1, Tns1, Tex9, Lrrc24, Spop, Ubr3, Jag2, Vash2, Tnfrsf21, Cep70, Tef, Hsdl2, Rbbp5, Kdm6a,
Padi1, Sgip1, Gpn2, Plekho2, Sox5, Rag2, Rbm4b, Plcl2, Pcyt1a, Golph3, Ahdc1, Fhl3, Dctn2, Acap3, Neurl3, Gin1, Krtcap2, Cul5, Stag1, Trem1, Dcaf8, Ell, Sin3a, Depdc1b, Stard10,
Cnrip1, Nab2, Psmb2, Ptpn7, Evi5, Tnnc1, Notch3, Oxct1, Slc9d1, Pgap3, Zcchc2, Rfc3, Abcd3, Cnr2, Rassf1, Dgat2, Artn, Arhgap1, Kin, Map3k2, Supt3, Acot4, Elmo2, Fbxl22, Dguok,
Dusp2, Myo1c, Serpinb11, Sh3bgrl3, Asb1, Lrrtm2, Trim15, Cops7b, Clic1, Akap9, Tcf25, Cisd3, Sh3kbp1, Grm2, Styx, Parvg, Dntt, C1d, Ints9, Ccnl2, Mpv17l, Slc35f5, Pla2g15, Rhov, Ociad1,
Ier3ip1, Ptgir, Irf2, Rab4a, Triap1, Prtn3, Nupr1, Ado, Ncf4, Muc1, Tecr, Treml2, Slc37a4, Sorbs3, Dap, Etnk1, Sec11c, Spred1, Crygd, Bnc1, Etfb, Ppp1r1b, Ubxn11, Slc37a1, Dstyk,
Rwdd3, Pstpip1, Tcp11l2, Sccpdh, Uchl5, Rictor, Plcb2, Baiap2, Phactr2, Mink1, Adcy7, Ergic1, Rasgrp4, Csnk1g2, Cct5, Asphd2, Unc13a, Ddit3, Palld, Pan3, Vps37a, Arhgef1, Acss2, Cnga3, Eaf1,
Rprd1b, Xpo1, Gbf1, Pwwp2b, Usp38, Rhoa, Cap2, Kidins220, Kcnj12, Slc6a12, Ascl3, Cd84, Stk11, Tmem72, Rab2b, Cdkn1b, Prrc1, Nt5c2, Tsc22d2, Fnbp1l, Vkorc1, Slc44a3, Prkd2, Xpo5, Nacad,
Lpxn, F2rl2, Nup160, Pop7, Mrpl4, Pigg, Rnf141, Mxd3, Ap2m1, Ssbp2, Ankmy2, Tmem115, Phf21a, Gtf2h1, Csf2ra, Mllt1, Pds5b, C2cd4d, Snx3, Bbc3, Tomm34, Setx, Rab33a, Evi2a, Tusc3,
Gm2a, Cwf19l1, Dll4, Tfrc, Eya2, Mllt11, Klhl36, Zcchc4, Insig1, Socs7, Nfkbil1, Dnajb1, Art4, Rsph1, Hmga2, Ccdc9, Rab3ip, Fip1l1, Thap1, Pik3ip1, Ube2i, Tomm6, Nlrp3, Trappc1, Mapkbp1,
Htra3, Kif17, Cggbp1, Cdkn2d, Trim56, Baz1b, Znrf4, Sec14l2, Csnk1a1, Rin3, Mtmr6, Rapgef1, Unkl, Tpm4, Mgat5, Il10ra, Abcc1, Ssbp3, Pttg1ip, Rhob, Ficd, Scml4, Pard6a, Pde4a, Dmwd,
P2ry13, Pip5k1c, Agap2, Abl1, Iqgap1, Cutc, Agpat1, Ap3b1, Cyb5b, Rnft1, Egln2, Slc35b2, Zeb2, Cela1, Aif1, Slc35b4, Drc10, Ptprh, Slc25a12, Tmcc1, Tmco1, Foxs1, Rcor2, Dcaf13, Gpr3,
Tspan2, Icam5, Yme1l1, Capn12, Epha1, Six3, Zfr, Ckap4, Ggnbp2, Evi5l, Zw10, Plin3, Ap2a2, Nthl1, Ehmt2, Glrx2, Ascc2, Kcnh4, S100pbp, Btg1, Tbc1d1, Ccnd3, Hivep3, Nup188, Nme3,
Otop1, Cttnbp2nl, Arpc2, Dhrs3, Ankzf1, Vps36, Snph, Tssc4, Spag5, Rcn3, Usp19, Mcfd2, Ap2b1, Adamts4, Ceacam16, Nudt3, Tgfbi, Atmin, Rcor1, Mycbp, Chek2, Bahcc1, Tmem127, Coro1a, Dcaf11,
Tm6sf1, Dclre1b, Prf1, Slc22a8, Hibch, Pex10, Pisd, Lmbrd1, Pigm, Dhcr24, Leng8, Ercc5, Paqr7, Enpp5, Rpusd3, Nfix, Map4k4, Tmem134, Osbpl8, Vim, Prmt3, Gpr65, Pigp, Dohh, Pim3,
Cdc5l, Lrrfip1, Rhot1, Dlgap4, Ankrd48, Gna11, Cotl1, Ccdc18, Sun1, Irf1, Mrps31, Yipf4, Exosc3, Rfc2, Rab33b, Ogfod2, Ap1g1, Pknox1, Sort1, St3gal1, Smc4, Il17ra, Rps29, Mfng, Myh3,
Itsn2, Serpinb10, Gbx1, Arl6ip5, Fubp3, Fance, Nwd1, F11r, Sh2b1, Hrh2, Rasal1, Rasgrp3, Kdm4b, Rab3gap2, Itgae, Ccdc93, Mars2, Fbxo36, Max, Sesn1, Med10, Tmem198, Myo9b, Dnajb8, Tnfrsf9,
Eif4a2, Unc119b, Ints10, Nkg7, Fcrlb, Tbc1d2b, Nfkbiz, Mtf2, Naca, Cxxc1, Gnl1, Tmem38a, Prr13, Tgfb1, Thoc1, Pts, Anxa10, Rbpj, Slc41a3, Cd244a, E2f2, Dnajc17, Dcaf4, Arid3c, Slamf1,
Slc4a8, Cxxc4, Ccdc134, Add1, Srebf1, Lin7b, Eif4b, Sema4b, Sec22c, Dennd2c, Padi2, Shpk, Hes1, Nab1, Ndufv1, Itpkb, Tmem121, Rufy2, Ikzf2, Il21r, Ube2q1, Csf2rb, Dcakd, Clic5, Pgk1, Pdcl3,
Cpt1a, Cebpe, Rnf41, Ncapd3, Taldo1, Fhad1, Ankrd1, Psmb3, Csnk2b, Tbp, Ceacam1, Rhog, Chchd5, Itgax, Rrm1, Mthfr, Tmem119, Ly6g6f, Inf2, Rac2, Hp1bp3, Prokr1, Carns1, Bcs1l, Atp6v0a1,
Ccdc25, Ccr2, Cenpm, Gimap6, Emp1, Ormdl3, Phlda3, Bhlhe41, Slc6a6, Arap1, Tmem128, Ilf3, Ifna13, Tcf3, Hdlbp, Tada1, Zyx, Colq, Eif5b, Tmem219, Fut7, Luc7l, Nudcd2, Lrp6, S100a13,
Pnpla7, Smc1a, Stab1, Cbx8, Acvr1b, Med27, Nol8, Zscan22, Acbd3, Kdm5b, Fshr, Lsm4, Csnk1e, Gmfg, Tbcc, Hmgxb3, Zbtb17, Btg4, Cyp17a1, Laptm5, Exoc1, Rtkn, Prnp, Tmem176a, Hectd3,
Fndc7, Med20, Nr1h2, Eif5a, Dyrk1a, Sdf2l1, Pdk1, Nbeal1, Smc3, Masp2, Tmc8, Fyn, Adcy10, Soat1, Mlycd, Ylpm1, Ddx21, Prkag2, Rabac1, Tuba8, Glrx, Rab3gap1, Trim8, Kctd12, Vrk3,
Usp2, Picalm, Zc3h4, Ccdc27, Polh, Celsr1, Alg11, Chd1, Alg14, Agpat5, Hmox1, Ammecr1l, Il2, Ufsp2, Mrpl51, Fbxo34, Hsf1, Brap, Polr2i, Crebl2, Kifc1, Tpp2, Selenbp1, Secisbp2, Bcl2l11,
Ap1m1, Sos1, Prr5, Nans, Hcfc2, Elac2, Tsen2, St7l, Gfi1, Wwc1, Crlf2, Pi16, Ccdc12, Lrrc15, Gngt2, Csdc2, Osbp2, Ltb, Gpsm3, Usp40, Setd4, Tmbim1, Dda1, Gsg1, Itgb2,
Usp10, Usp20, Stk40, Ttll10, Narf, Fndc4, Camta1, Dusp1, Parp16, Stip1, Gp9, Txnip, Dip2b, Krit1, B9d2, Cgrrf1, Trrap, Dync1li1, Pxn, Ushbp1, Tspan32, Emilin1, Ganc, Ccl7, Tm9sf1,
Ilkap, Uspl1, Junb, Clec1a, Kctd4, Tgif2, Ptgs1, Dock8, Dyrk3, Plxna3, Gse1, Clec4d, Adipor1, Sdccag8, Il3ra, Naif1, Slc39a7, Pkig, Fchsd2, Padi3, Lias, Grap, Hjurp, Mdga1, Cox7a1,
Lrrfip2, Ptgr2, Lrrc8d, Nr1d1, Mrpl45, Hnrnph3, Eif2ak3, Lyl1, Dnase1l1, Msh5, Dok2, Dym, Pgm2, Tnf, Neu2, Pitpnb

Study: PMID:20887958
